Disease: blepharocheilodontic syndrome 2
Species: Homo sapiens
Database: GenCC gene-disease validity submissions
Identifier: MONDO:0040503

Genes (1):
- CTNND1 (catenin delta 1): definitive (autosomal dominant, Ambry Genetics); definitive (autosomal dominant, ClinGen) PMID:28301459 PMID:29348693; strong (autosomal dominant, Labcorp Genetics (formerly Invitae)) PMID:28301459 PMID:29348693; strong (autosomal dominant, G2P) PMID:28301459 PMID:29348693
